Organism: Homo sapiens
Source: Enrichr library Reactome 2022
Set type: genes taking part in a curated pathway
Resource: https://reactome.org/download-data

Genes (116):
MED21 MED15 MED8 ANKRD1 NFYB TRIB3 MIA3 FHL2 AHR MED26 SMARCD3 MED6 NFYC NCOA1 TNFRSF21 APOA5 CD36 MED28 CPT2 FABP1 MED9 MED4 SULT2A1 CCNC NCOA2
CPT1A SREBF2 FDFT1 CARM1 ALAS1 NCOA6 PPARGC1A NR1H4 MED11 MED23 ABCA1 HMGCS1 ARNT2 TBL1XR1 TBL1X SREBF1 NFYA HELZ2 NRF1 GPS2 MED12 DAND5 CLOCK MED17 MED27
NR1H2 MED29 EP300 AHRR MED19 RXRA PPARA G0S2 SLC27A1 MUSK MED31 TXNRD1 CDK19 PEX11A MED10 MED13 BMAL1 CDK8 APOA1 MED18 PLIN2 NR1D1 NCOA3 MED30 PCDHB16
MBD4 CYP4A11 NCOR1 CHD9 RORA ABCB4 MED20 ARHGAP9 MED14 MED25 ACOX1 ACSL1 LIN9 CYP1A1 AGXT UGT1A9 PPARG ACADM RXRB HMGCR MED24 FAM120B GRHL1 NCOR2 ANGPTL4
GLIPR1 PKMYT1 PPARGC1B MED16 CREBBP TIAM2 NPAS2 HDAC3 CYP7A1 MED7 NR1H3 HMGCS2 MED22 THRAP3 ESRRA MED13L

Set: PPARA Activates Gene Expression R-HSA-1989781
